GO Biological Process Annotations 2023
Organism: Homo sapiens
Source: Harmonizome
curated annotations of genes with biological processes

acetylcholine transport: SLC18A3, SLC22A1, SLC22A2, SLC44A4
  The directed movement of acetylcholine into, out of or within a cell, or between cells, by means of some agent such as a transporter or pore. Acetylcholine is an acetic acid ester of the organic base choline and functions as a neurotransmitter, released at the synapses of parasympathetic nerves and at neuromuscular junctions. (Gene Ontology, GO_0015870)
CD4-positive, alpha-beta T cell lineage commitment: CTSL, FOXP3, TOX, ZFPM1
  The process in which an immature T cell becomes committed to becoming a CD4-positive, alpha-beta T cell. (Gene Ontology, GO_0043373)
regulation of icosanoid secretion: CYP4A11, CYP4F2, SYK
  Any process that modulates the frequency, rate or extent of the controlled release of an icosanoid from a cell. (Gene Ontology, GO_0032303)
mesendoderm migration: APELA
threonyl-tRNA aminoacylation: TARS1, TARS2, TARS3
  The process of coupling threonine to threonyl-tRNA, catalyzed by threonyl-tRNA synthetase. In tRNA aminoacylation, the amino acid is first activated by linkage to AMP and then transferred to either the 2'- or the 3'-hydroxyl group of the 3'-adenosine residue of the tRNA. (Gene Ontology, GO_0006435)
GDP metabolic process: ENTPD4, NUDT18
  The chemical reactions and pathways involving GDP, guanosine 5'-diphosphate. (Gene Ontology, GO_0046710)
cellular response to anisomycin: MAPK13
maintenance of rDNA: RMI2
negative regulation of ATP metabolic process: FIS1, FLCN, PARP1, PID1
  Any process that stops, prevents or reduces the frequency, rate or extent of ATP metabolic process. (Gene Ontology, GO_1903579)
inferior endocardial cushion morphogenesis: TGFBR2
pyrimidine ribonucleoside diphosphate biosynthetic process: CAD, CMPK1
  The chemical reactions and pathways resulting in the formation of pyrimidine ribonucleoside diphosphate, a compound consisting of a pyrimidine base linked to a ribose sugar esterified with diphosphate on the sugar. (Gene Ontology, GO_0009194)
hexose catabolic process: GALE, GALK1, GALT, GCK, LRP5, TKTL1
  The chemical reactions and pathways resulting in the breakdown of hexose, any monosaccharide with a chain of six carbon atoms in the molecule. (Gene Ontology, GO_0019320)
catechol-containing compound metabolic process: ATP7A, DDC
  The chemical reactions and pathways involving a compound containing a pyrocatechol (1,2-benzenediol) nucleus or substituent. (Gene Ontology, GO_0009712)
cardiac muscle adaptation: CAMTA2, HDAC4, OCRL, TCAP
  The process in which cardiac muscle adapts, with consequent modifications to structural and/or functional phenotypes, in response to a stimulus. Stimuli include contractile activity, loading conditions, substrate supply, and environmental factors. (Gene Ontology, GO_0014887)
NAD salvage: NAPRT
  Any process that generates nicotinamide adenine dinucleotide (NAD) from derivatives of it, without de novo synthesis; salvage is usually from the degradation products nicotinic acid (Na) and nicotinamide (Nam). (Gene Ontology, GO_0034355)
primary alcohol biosynthetic process: CACNA1H, CYP11B1, CYP11B2, PARK7
  The chemical reactions and pathways resulting in the formation of primary alcohols. A primary alcohol is any alcohol in which a hydroxy group, -OH, is attached to a saturated carbon atom which has either three hydrogen atoms attached to it or only one other carbon atom and two hydrogen atoms attached to it. (Gene Ontology, GO_0034309)
leading edge cell differentiation: DAB2
  The process in which relatively unspecialized cells acquire specialized structural and/or functional features of leading edge cells, cells at the front of a migrating epithelial sheet. (Gene Ontology, GO_0035026)
glutamine secretion: SLC38A3
dipeptide import across plasma membrane: SLC15A1, SLC15A2, SLC15A3, SLC15A4
myosin II filament disassembly: EEF2K
germinal center B cell differentiation: IL21, IL6, PHF14, POU2AF1
  The process in which a B cell in the spleen acquires the specialized features of a germinal center B cell. Germinal center B cells are rapidly cycling B cells which have downregulated IgD expression and exhibit high levels of binding by peanut agglutinin (PNA). (Gene Ontology, GO_0002314)
creatine metabolic process: GAMT, GATM, SLC6A8
  The chemical reactions and pathways involving creatine (N-(aminoiminomethyl)-N-methylglycine), a compound synthesized from the amino acids arginine, glycine, and methionine that occurs in muscle. (Gene Ontology, GO_0006600)
purine ribonucleoside diphosphate catabolic process: ENTPD4, NUDT18
  The chemical reactions and pathways resulting in the breakdown of purine ribonucleoside diphosphate, a compound consisting of a purine base linked to a ribose sugar esterified with diphosphate on the sugar. (Gene Ontology, GO_0009181)
dUTP catabolic process: DUT
  The chemical reactions and pathways resulting in the breakdown of dUTP, deoxyuridine (5'-)triphosphate. (Gene Ontology, GO_0046081)
positive regulation of cardiac muscle adaptation: TRPC3
  Any process that increases the rate, extent or frequency of the process in which cardiac muscle adapts, with consequent modifications to structural and/or functional phenotypes, in response to a stimulus. Stimuli include contractile activity, loading conditions, substrate supply, and environmental factors. (Gene Ontology, GO_0010615)
ganglioside biosynthetic process via lactosylceramide: B4GALT5, B4GALT6, C20orf173, ST3GAL1, ST3GAL2
cellular response to azide: AOC1
  Any process that results in a change in state or activity of a cell (in terms of movement, secretion, enzyme production, gene expression, etc.) as a result of an azide stimulus. (Gene Ontology, GO_0097185)
response to oleic acid: DGAT2
  Any process that results in a change in state or activity of a cell or an organism (in terms of movement, secretion, enzyme production, gene expression, etc.) as a result of an oleic acid stimulus. (Gene Ontology, GO_0034201)
guanine transport: SLC29A1, SLC29A2, SLC29A3
negative regulation of somatostatin secretion: FFAR4
